Organism: Homo sapiens
Source: Enrichr library Cancer Cell Line Encyclopedia
Set type: genes highly expressed in a cancer cell line relative to other lines
Resource: https://portals.broadinstitute.org/ccle/home

Genes (150):
ABCB5, ACP5, ADAM23, ADCY1, ADPRH, ANKFN1, ANKRD30B, ANKRD7, ANKS1A, ANO4, APOD, APOLD1, ARMC9, ARSG, BAIAP2L2, BIN3, C10orf90, CA14, CAPN3, CATSPERT, CHL1, CHL1-AS2, CIT, CPN1, CTSK,
CUBN, CYGB, CYP27A1, DAAM2, DCT, DUSP19, EDNRB, EPHA3, FABP7, FBXO7, FGFBP2, FLOT1, FOXD3, GJA3, GJB1, GNPTAB, GPM6B, GPR143, H1-9P, HCCAT5, HMG20B, HOXD13, HTR2B, IDI2-AS1, IGSF11,
IL12RB2, IL1RAPL1, IL24, INPP5F, ITGB3, ITIH5, KIF6, KLHL34, LGI3, LINC-PINT, LINC00488, LINC00518, LINC00520, LINC00589, LOC100129960, LOC100505498, LOC100505592, LOC100506459, LOC100507065, LOC100507194, LOC152225, LOC154092, LOC285000, LOC641518, LOC645591,
LOXL4, LPAR3, LRGUK, LZTS1, MAD1L1, MC1R, MCMDC2, MFSD12, MGC16025, MIMS1, MITF, MLANA, MMP17, MMP8, MRGPRX4, MYO5A, NEFM, NFATC2, NGFR, OCA2, P2RX7, PARD6G, PAX3, PCDHGA11, PCMT1,
PKNOX2, PLA1A, PLP1, PMEL, PMP2, PRMT2, PYROXD2, RENBP, RLBP1, RXRG, S100A1, S100B, SDC3, SGCD, SHE, SLAMF7, SLC16A6, SLC17A6, SLC27A1, SLC45A2, SLC5A4, SLC67A1-AS, SNX8, SOX10, SPATS1,
ST3GAL4, ST8SIA1, STK32A, TAC1, TAF1C, TAF7L, TAFA2, TBC1D16, TDRD3, TEX41, TMEM229B, TNFRSF14, TPCN2, TPTE2P6, TRIM51, TRIM63, TRPV2, TTYH2, TYR, TYRP1, UCN2, VPS26C, WFDC1, XYLB, ZNF697

Gene set: IPC298 SKIN
